Gene set: gonads
Species: Homo sapiens
Database: Harmonizome dataset GeneRIF Biological Term Annotations
Set type: biological term
Association: gene-biological term associations from literature-supported statements describing functions of genes
Measurement: association by literature curation

Genes (12):
- SRY (sex determining region Y)
- SOX11 (SRY-box transcription factor 11)
- ZFPM2 (zinc finger protein, FOG family member 2)
- POU5F1 (POU class 5 homeobox 1)
- HSD3B1 (hydroxy-delta-5-steroid dehydrogenase, 3 beta- and steroid delta-isomerase 1)
- NR0B1 (nuclear receptor subfamily 0 group B member 1)
- TSPY1 (testis specific protein Y-linked 1)
- SERPINB6 (serpin family B member 6)
- TP53 (tumor protein p53)
- INHBB (inhibin subunit beta B)
- ESCO2 (establishment of sister chromatid cohesion N-acetyltransferase 2)
- GATA4 (GATA binding protein 4)
